Organism: Homo sapiens
Source: Harmonizome dataset GeneSigDB Published Gene Signatures
Set type: PubMedID
Association: gene-PubMedID associations by PubMedID of publication reporting gene signature
Measurement: association by data aggregation

Genes (35):
PLEKHA6, SLC3A2, IRX3, FASTK, ADIRF, UBE2L6, RAPGEF3, EPRS1, RTN1, SLC50A1, ASNS, NIBAN1, NGRN, FANCL, SP110, DDIT3, ZC2HC1A, PHGDH, TBL1X, XBP1, H4C15, PDPK1, STC2, LYPLAL1, NAMPT,
GHR, GPNMB, CBS, ACOT2, TNFRSF14, SRP9, DENND6B, WDR1, PCK2, PLEKHB2

Gene set: 20940404-SuppTablea
Study: PMID:20940404
Link: http://genesigdb.org/genesigdb/signaturedetail.jsp?signatureId=20940404-SuppTablea
